Xia-Gibbs syndrome
Homo sapiens, Rat Genome Database disease ontology annotations

An autosomal dominant intellectual developmental disorder that has material basis in an autosomal dominant mutation of the AHDC1 gene on chromosome 1p36.1-p35.3.

Identifier: DOID:0070055
Synonyms: AHDC1-RELATED CONDITION; AHDC1-RELATED DISORDERS; AHDC1-related intellectual disability-obstructive sleep apnea-mild dysmorphism syndrome; autosomal dominant mental retardation 25; MRD25; XIGIS
Parent terms: is a autosomal dominant intellectual developmental disorder; is a syndrome
Evidence codes: IAGP association of genotype and phenotype; ISS sequence or structural similarity

Genes annotated directly (1):
- AHDC1 (AT-hook DNA binding motif containing 1): IAGP from ClinVar; IAGP from OMIM; IAGP from ClinVar PMID:24791903; 5 more
